Organism: Homo sapiens
Source: Harmonizome dataset HMDB Metabolites of Enzymes
Set type: metabolite
Association: protein-metabolite associations by manual literature curation
Measurement: association by literature curation

Genes (34):
APOA1, APOA4, APOA5, APOB, APOC3, APOE, CD36, CEL, CES1, CETP, CPT1A, CPT1B, CPT2, DGAT1, DGAT2, LIPA, LIPC, LIPE, LIPF, LIPG, LPL, MGLL, MOGAT1, MOGAT2, MOGAT3,
MTTP, P4HB, PLB1, PNLIP, PNLIPRP1, PNLIPRP2, PNPLA3, PNPLA4, SLC27A1

Gene set: TG(18:2(9Z,12Z)/20:2n6/22:4(7Z,10Z,13Z,16Z))
Link: http://www.hmdb.ca/metabolites/HMDB52657
